# MP_ABNORMAL_EXTERNAL_MALE_GENITALIA_MORPHOLOGY

Organism: Mus musculus
Source: MSigDB 2026.2.Mm, Mammalian Phenotype Ontology

any structural anomaly of the external masculine genital organs, including the penis and scrotum

Members (47):
- Slc22a21 (solute carrier family 22 (organic cation transporter), member 21)
- Uaca (uveal autoantigen with coiled-coil domains and ankyrin repeats)
- Cyp17a1 (cytochrome P450, family 17, subfamily a, polypeptide 1)
- Cpap (centrosome assembly and centriole elongation protein)
- Ar (androgen receptor)
- Lhcgr (luteinizing hormone/choriogonadotropin receptor)
- Hmga2 (high mobility group AT-hook 2)
- Hsp90aa1 (heat shock protein 90, alpha (cytosolic), class A member 1)
- Fkbp4 (FK506 binding protein 4)
- Lepr (leptin receptor)
- Hoxd13 (homeobox D13)
- Hoxa10 (homeobox A10)
- Gnrh1 (gonadotropin releasing hormone 1)
- Lmna (lamin A)
- Nhlh2 (nescient helix loop helix 2)
- Serpinc1 (serine (or cysteine) peptidase inhibitor, clade C (antithrombin), member 1)
- Apc (APC, WNT signaling pathway regulator)
- Asah1 (N-acylsphingosine amidohydrolase 1)
- Lbr (lamin B receptor)
- Prl3c1 (prolactin family 3, subfamily c, member 1)
- Cyp11a1 (cytochrome P450, family 11, subfamily a, polypeptide 1)
- Atp2a2 (ATPase, Ca++ transporting, cardiac muscle, slow twitch 2)
- Kiss1r (KISS1 receptor)
- Notch3 (notch 3)
- Gprc6a (G protein-coupled receptor, family C, group 6, member A)
- Inhba (inhibin beta-A)
- Per2 (period circadian clock 2)
- Mab21l1 (mab-21-like 1)
- Foxp3 (forkhead box P3)
- Wnt5a (WNT family member 5A)
- Gnptab (N-acetylglucosamine-1-phosphate transferase, alpha and beta subunits)
- Gnrhr (gonadotropin releasing hormone receptor)
- Lhb (luteinizing hormone beta)
- Ptch1 (patched 1)
- Kctd13 (potassium channel tetramerisation domain containing 13)
- Eda (ectodysplasin-A)
- Lrp6 (low density lipoprotein receptor-related protein 6)
- Efnb2 (ephrin B2)
- Arb2a (ARB2 cotranscriptional regulator A)
- Wdr11 (WD repeat domain 11)
- Sgta (small glutamine-rich tetratricopeptide repeat (TPR)-containing, alpha)
- Kl (klotho)
- Zfp106 (zinc finger protein 106)
- Shh (sonic hedgehog signaling molecule)
- Dact1 (dishevelled-binding antagonist of beta-catenin 1)
- Hoxa13 (homeobox A13)
- Traf6 (TNF receptor-associated factor 6)

Exact source: MP:0009199
